# resistance to chemicals: decreased (NPD6433)

Organism: Saccharomyces cerevisiae S288C
Source: Saccharomyces Genome Database phenotype annotations

Genes whose perturbation gives this phenotype (4):
- FAS1 (tetrafunctional fatty acid synthase subunit FAS1): null, heterozygous diploid, hypersensitive to treatment with NPD6433 in a drug sensitive genetic background (pdr1Δ pdr3Δ snq2Δ) PMID:37369212; null, heterozygous diploid, competitive growth, significant hypersensitivity to treatment with NPD6433 in a drug sensitive genetic background (pdr1Δ PMID:37369212
- OLE1 (stearoyl-CoA 9-desaturase): overexpression, classical genetics, hypersensitive to treatment with NPD6433 in a drug sensitive genetic background (pdr1Δ pdr3Δ snq2Δ) PMID:37369212; overexpression, competitive growth, significant hypersensitivity to treatment with NPD6433 when overexpressed in a drug sensitive geneti PMID:37369212
- PAB1 (polyadenylate-binding protein): overexpression, classical genetics, hypersensitive to treatment with NPD6433 in a drug sensitive genetic background (pdr1Δ pdr3Δ snq2Δ) PMID:37369212; overexpression, competitive growth, significant hypersensitivity to treatment with NPD6433 when overexpressed in a drug sensitive geneti PMID:37369212
- TRR1 (thioredoxin-disulfide reductase TRR1): overexpression, classical genetics, hypersensitive to treatment with NPD6433 in a drug sensitive genetic background (pdr1Δ pdr3Δ snq2Δ) PMID:37369212; overexpression, competitive growth, significant hypersensitivity to treatment with NPD6433 when overexpressed in a drug sensitive geneti PMID:37369212

Parent terms: is a resistance to chemicals: decreased
